HARMALOL
Homo sapiens, DGIdb

Targets (4):
- HSD17B10 (hydroxysteroid 17-beta dehydrogenase 10): DTC
- BRCA1 (BRCA1 DNA repair associated): DTC
- MAPT (microtubule associated protein tau): DTC
- BLM (BLM RecQ like helicase): DTC
